Organism: Drosophila melanogaster
Source: Alliance of Genome Resources curated wild-type expression

Genes expressed here (36):
- app (approximated): (embryonic stage, RNA in situ) PMID:18719403
- betaTub60D (beta-Tubulin at 60D): (embryonic stage 16, in situ reporter) PMID:10588882
- Cf2 (Chorion factor 2): (embryonic stage 16, immunohistochemistry) PMID:12204268; (embryonic stage 15, immunohistochemistry) PMID:12204268
- CG2121 (uncharacterized protein): (embryonic stage 14, RNA in situ) PMID:18056427
- dlg1 (discs large 1): (embryonic stage 14, immunohistochemistry) PMID:18501681; (embryonic stage, immunohistochemistry) PMID:18171947
- emb (embargoed): (embryonic stage 15, RNA in situ) PMID:10924475
- Ephrin (ephrin): (embryonic stage 13, immunohistochemistry) PMID:12183373
- eve (even skipped): (embryonic stage 10, immunohistochemistry) PMID:24086746
- Fmr1 (Fragile X messenger ribonucleoprotein 1): (embryonic stage 15, RNA in situ) PMID:12460546; (embryonic stage 11, immunohistochemistry) PMID:12460546; 20 more
- galectin (galectin): (embryonic stage 16, northern) PMID:11809773; (embryonic stage 13, northern) PMID:11809773; 2 more
- Gdh (Glutamate dehydrogenase): (embryonic stage 17, RNA in situ) PMID:10992165; (embryonic stage 14, immunohistochemistry) PMID:10992165; 6 more
- Him (Holes in muscle): (embryonic stage 13, in situ reporter) PMID:17702578
- hoip (hoi-polloi): (embryonic stage 16, RNA in situ) PMID:23942517; (embryonic stage 14, RNA in situ) PMID:23942517; 1 more
- how (held out wings): (embryonic stage, in situ reporter) PMID:17457927
- Ilk (Integrin linked kinase): (embryonic stage 14, RNA in situ) PMID:11238456; (embryonic stage 15, RNA in situ) PMID:11238456; 2 more
- jeb (jelly belly): (embryonic stage 11, in situ reporter) PMID:11701128
- jhamt (juvenile hormone acid methyltransferase): (embryonic stage 13, RNA in situ) PMID:18549957
- LanB1 (LanB1): (embryonic stage, immunohistochemistry) PMID:1425586
- lola (longitudinals lacking): (embryonic stage 16, RNA in situ) PMID:12897787
- Marf (Mitochondrial assembly regulatory factor): (embryonic stage 14, RNA in situ) PMID:12128227; (embryonic stage 15, RNA in situ) PMID:12128227; 1 more
- Mef2 (Myocyte enhancer factor 2): (embryonic stage, northern) PMID:7605749; (embryonic stage 14, immunohistochemistry) PMID:11701128; 2 more
- Mes2 (Mesoderm-expressed 2): (embryonic stage 16, immunohistochemistry) PMID:17029287; (embryonic stage 14, immunohistochemistry) PMID:17029287; 4 more
- Mhc (Myosin heavy chain): (embryonic stage 17, in situ reporter) PMID:23942517
- mib2 (mind bomb 2): (embryonic stage 15, RNA in situ) PMID:17954605; (embryonic stage 16, RNA in situ) PMID:17954605; 4 more
- Ndg (Nidogen): (embryonic stage 14, immunohistochemistry) PMID:30567930
- org-1 (optomotor-blind-related-gene-1): (embryonic stage 11, in situ reporter) PMID:22318630; (embryonic stage 12, immunohistochemistry) PMID:22318630; 2 more
- Rnp4F (RNA-binding protein 4F): (embryonic stage 14, immunohistochemistry) PMID:17582706
- slou (slouch): (embryonic stage 14, immunohistochemistry) PMID:10395544
- spg (sponge): (embryonic stage 13, RNA in situ) PMID:21283588
- spict (spichthyin): (embryonic stage 14, RNA in situ) PMID:17220882
- Spp (Signal peptide peptidase): (embryonic stage 15, RNA in situ) PMID:15716490; (embryonic stage 13, RNA in situ) PMID:15716490; 1 more
- svp (seven up): (embryonic stage, in situ reporter) PMID:11404079
- tin (tinman): (embryonic stage 11, in situ reporter) PMID:9211899
- Tm2 (Tropomyosin 2): (embryonic stage 15, in situ reporter) PMID:8405675; (embryonic stage 15, RNA in situ) PMID:8405675
- Trap1 (Trap1): (embryonic stage 13, RNA in situ) PMID:10960787; (embryonic stage 12, RNA in situ) PMID:10960787; 2 more
- Vrp1 (Verprolin 1): (embryonic stage 11, immunohistochemistry) PMID:17419995; (embryonic stage 14, RNA in situ) PMID:17419995; 6 more

Structure: embryonic somatic muscle cell
Any muscle cell (FBbt:00005074) that is part of some embryonic somatic muscle (FBbt:00059033).
Identifier: FBbt:00005649
Synonyms: embryonic skeletal muscle cell
Parent terms: is a somatic muscle cell; part of embryonic somatic muscle
